GO term: positive regulation of gastrulation
Species: Rattus norvegicus
Database: Gene Ontology annotations
Description: Any process that activates or increases the frequency, rate or extent of gastrulation.
Identifier: GO:2000543
Parent terms: is a regulation of gastrulation; is a positive regulation of embryonic development
Regulates: positively regulates gastrulation
Aspect: biological process
Evidence codes: IEA electronic annotation; ISO sequence orthology; ISS sequence or structural similarity

Genes annotated directly (4):
- Foxa2 (forkhead box A2): involved in, ISS; ISO
- Lhx1 (LIM homeobox 1): involved in, ISS; IEA; ISO
- Osr1 (odd-skipped related transcription factor 1): involved in, ISS; ISO
- Rack1 (receptor for activated C kinase 1): involved in, ISS

Genes annotated directly: involved in, ISO (4):
Osr2, Otx2, Scx, Tenm4
